L-arginine transmembrane transport
Mus musculus, Gene Ontology annotations

The directed movement of L-arginine across a membrane.

Identifier: GO:1903826
Parent terms: is a L-alpha-amino acid transmembrane transport; is a basic amino acid transmembrane transport
Child terms with annotated genes: L-arginine import across plasma membrane (5)
Aspect: biological process
Evidence codes: IBA biological aspect of ancestor; IDA direct assay; IEA electronic annotation; IMP mutant phenotype; ISO sequence orthology; ISS sequence or structural similarity

Genes annotated directly (13):
- AU018091 (expressed sequence AU018091): involved in, IEA
- Slc11a1 (solute carrier family 11 (proton-coupled divalent metal ion transporters), member 1): acts upstream of or within, IDA PMID:8529105
- Slc25a2 (solute carrier family 25 (mitochondrial carrier, ornithine transporter) member 2): involved in, ISO
- Slc38a4 (solute carrier family 38, member 4): involved in, IDA PMID:23451088
- Slc47a2 (solute carrier family 47, member 2): involved in, IEA
- Slc66a1 (solute carrier family 66 member 1): involved in, ISS; IBA; IEA; ISO
- Slc7a1 (solute carrier family 7 (cationic amino acid transporter, y+ system), member 1): acts upstream of or within, IDA PMID:8195186; IDA PMID:8385111 | involved in, IDA PMID:1652100; IDA PMID:1908564; IDA PMID:9174363; ISO; 1 more
- Slc7a2 (solute carrier family 7 (cationic amino acid transporter, y+ system), member 2): acts upstream of or within, IMP (occurs in macrophage) PMID:11278602; IMP (occurs in astrocyte) PMID:12675924 | involved in, IDA PMID:9174363; ISO; IEA
- Slc7a3 (solute carrier family 7 (cationic amino acid transporter, y+ system), member 3): acts upstream of or within, IDA PMID:9334265 | involved in, ISO
- Slc7a6 (solute carrier family 7 (cationic amino acid transporter, y+ system), member 6): involved in, ISS; ISO; IEA
- Slc7a7 (solute carrier family 7 (cationic amino acid transporter, y+ system), member 7): acts upstream of or within, IMP PMID:17376816 | involved in, ISS; IEA; ISO
- Slc7a9 (solute carrier family 7 (cationic amino acid transporter, y+ system), member 9): involved in, IEA
- Tmem44 (transmembrane protein 44): involved in, IBA

Genes annotated directly: involved in, ISS; IEA; ISO (4):
Slc38a9 Cln3 Slc25a15 Slc25a29

Further genes annotated to more specific terms (2):
Slc22a2, Slc47a1
